Organism: Mus musculus
Source: Mouse Genome Informatics, Mammalian Phenotype annotations of single-gene genotypes

Genes whose perturbation gives this phenotype (31):
- Abhd5 (abhydrolase domain containing 5): Abhd5<tm1.1Rze>/Abhd5<tm1.1Rze> PMID:20023287
- Acacb (acetyl-Coenzyme A carboxylase beta): Acacb<tm1Sjw>/Acacb<tm1Sjw> PMID:11283375
- Acsbg1 (acyl-CoA synthetase bubblegum family member 1): Acsbg1<tm1Mld>/Acsbg1<tm1Mld> PMID:19167491
- Amacr (alpha-methylacyl-CoA racemase): Amacr<tm1Jkh>/Amacr<tm1Jkh> PMID:15016763
- Angptl8 (angiopoietin-like 8): Angptl8<tm1(KOMP)Vlcg>/Angptl8<tm1(KOMP)Vlcg> PMID:24043787
- Cav1 (caveolin 1, caveolae protein): Cav1<tm1Mls>/Cav1<tm1Mls> PMID:15734843
- Cd36 (CD36 molecule): Cd36<tm1Mfe>/Cd36<tm1Mfe> PMID:12923231
- Cidea (cell death-inducing DNA fragmentation factor, alpha subunit-like effector A): Cidea<tm1Pli>/Cidea<tm1Pli> PMID:12910269
- Dgat2 (diacylglycerol O-acyltransferase 2): Dgat2<tm1Far>/Dgat2<tm1Far> PMID:14668353
- Elovl2 (ELOVL fatty acid elongase 2): Elovl2<tm1Jaco>/Elovl2<tm1Jaco> PMID:21106902
- Fabp3 (fatty acid binding protein 3, muscle and heart): Fabp3<Gt(XE705)Byg>/Fabp3<Gt(XE705)Byg> PMID:21044951
- Fabp7 (fatty acid binding protein 7, brain): Fabp7<tm1Owad>/Fabp7<tm1Owad> PMID:16882015
- Fads3 (fatty acid desaturase 3): Fads3<tm1a(KOMP)Wtsi>/Fads3<tm1a(KOMP)Wtsi> PMID:28838557
- Fgf21 (fibroblast growth factor 21): Fgf21<tm1Emf>/Fgf21<tm1Emf> PMID:19819944
- Gk (glycerol kinase): Gk<tm1Wjc>/Gk<+> PMID:19270708
- Lacc1 (laccase domain containing 1): Lacc1<tm1a(KOMP)Wtsi>/Lacc1<tm1a(KOMP)Wtsi> PMID:27478939
- Lpin1 (lipin 1): Lpin1<fld>/Lpin1<fld> PMID:10884287
- Mboat7 (membrane bound O-acyltransferase domain containing 7): Mboat7<tm1Arai>/Mboat7<tm1Arai> PMID:23097495
- Mgll (monoglyceride lipase): Mgll<Gt(OST113734)Lex>/Mgll<Gt(OST113734)Lex> PMID:20729846
- Mlxipl (MLX interacting protein-like): Mlxipl<tm1Kuy>/Mlxipl<tm1Kuy> PMID:15118080
- oed (edematous): oed/oed PMID:173621
- Olah (oleoyl-ACP hydrolase): Olah<em1Kedk>/Olah<em1Kedk> PMID:39137778
- P2ry13 (purinergic receptor P2Y, G-protein coupled 13): P2ry13<tm1Dgen>/P2ry13<tm1Dgen> PMID:20817122
- Pex1 (peroxisomal biogenesis factor 1): Pex1<tm1.1Sjms>/Pex1<tm1.1Sjms> PMID:24503136
- Pex7 (peroxisomal biogenesis factor 7): Pex7<tm1Nbra>/Pex7<tm1Nbra> PMID:20060764
- Plin5 (perilipin 5): Plin5<tm1Tosu>/Plin5<tm1Tosu> PMID:22532565
- Pnpla1 (patatin-like phospholipase domain containing 1): Pnpla1<tm1a(KOMP)Wtsi>/Pnpla1<tm1a(KOMP)Wtsi> PMID:28369476
- Scd2 (stearoyl-Coenzyme A desaturase 2): Scd2<tm1Myz>/Scd2<tm1Myz> PMID:16118274
- Slc27a5 (solute carrier family 27 (fatty acid transporter), member 5): Slc27a5<tm1Asta>/Slc27a5<tm1Asta> PMID:16618416
- Stat6 (signal transducer and activator of transcription 6): Stat6<tm1Gru>/Stat6<tm1Gru> PMID:22101429
- Them5 (thioesterase superfamily member 5): Them5<tm1Hem>/Them5<tm1Hem> PMID:22586271

Further genes annotated to more specific terms (122):
- Acot13 (acyl-CoA thioesterase 13)
- Actb (actin, beta)
- Adck2 (aarF domain containing kinase 2)
- Adra1b (adrenergic receptor, alpha 1b)
- Agpat2 (1-acylglycerol-3-phosphate O-acyltransferase 2)
- Ahsg (alpha-2-HS-glycoprotein)
- Angptl3 (angiopoietin-like 3)
- Ap4e1 (adaptor-related protein complex AP-4, epsilon 1)
- Apoa2 (apolipoprotein A-II)
- Arv1 (ARV1 homolog, fatty acid homeostasis modulator)
- Asxl1 (ASXL transcriptional regulator 1)
- Bbs12 (Bardet-Biedl syndrome 12)
- Bcat2 (branched chain aminotransferase 2, mitochondrial)
- Bloc1s2 (biogenesis of lysosomal organelles complex-1, subunit 2)
- Bscl2 (BSCL2 lipid droplet biogenesis associated, seipin)
- C1qtnf1 (C1q and tumor necrosis factor related protein 1)
- C2cd5 (C2 calcium-dependent domain containing 5)
- C3 (complement component 3)
- C3ar1 (complement component 3a receptor 1)
- C5ar1 (complement component 5a receptor 1)
- Cacna2d3 (calcium channel, voltage-dependent, alpha2/delta subunit 3)
- Cbl (Cbl proto-oncogene)
- Cc2d1b (coiled-coil and C2 domain containing 1B)
- Ccl2 (C-C motif chemokine ligand 2)
- Ccny (cyclin Y)
- Cdk15 (cyclin dependent kinase 15)
- Ceacam16 (CEA cell adhesion molecule 16)
- Cebpb (CCAAT/enhancer binding protein beta)
- Cenpo (centromere protein O)
- Ces1d (carboxylesterase 1D)
- Ces1g (carboxylesterase 1G)
- Chd7 (chromodomain helicase DNA binding protein 7)
- Chn1 (chimerin 1)
- Cideb (cell death-inducing DNA fragmentation factor, alpha subunit-like effector B)
- Cidec (cell death-inducing DFFA-like effector c)
- Cldn12 (claudin 12)
- Cldn19 (claudin 19)
- Crbn (cereblon)
- Crebbp (CREB binding protein)
- Crhr2 (corticotropin releasing hormone receptor 2)
- Crtc3 (CREB regulated transcription coactivator 3)
- Ctf1 (cardiotrophin 1)
- Cyb5d1 (cytochrome b5 domain containing 1)
- Dbn1 (drebrin 1)
- Dennd5b (DENN domain containing 5B)
- Diaph3 (diaphanous related formin 3)
- Dip2b (disco interacting protein 2 homolog B)
- Dnajc15 (DnaJ heat shock protein family (Hsp40) member C15)
- Dop1b (DOP1 leucine zipper like protein B)
- Dpy19l3 (dpy-19 like C-mannosyltransferase 3)
- Dusp1 (dual specificity phosphatase 1)
- Ehd2 (EH-domain containing 2)
- Emid1 (EMI domain containing 1)
- Fads2 (fatty acid desaturase 2)
- Fgl1 (fibrinogen-like protein 1)
- Foxo1 (forkhead box O1)
- Hnf4a (hepatic nuclear factor 4, alpha)
- Hspb3 (heat shock protein family B (small) member 3)
- Igf2bp2 (insulin-like growth factor 2 mRNA binding protein 2)
- Iigp1c (interferon inducible GTPase 1C)
- Inpp5k (inositol polyphosphate 5-phosphatase K)
- Inppl1 (inositol polyphosphate phosphatase-like 1)
- Irf8 (interferon regulatory factor 8)
- Kif26b (kinesin family member 26B)
- Krt7 (keratin 7)
- Lipe (lipase E, hormone sensitive type)
- Lpin2 (lipin 2)
- Mfsd2a (MFSD2 lysolipid transporter A, lysophospholipid)
- Mier1 (MEIR1 treanscription regulator)
- Mindy1 (MINDY lysine 48 deubiquitinase 1)
- Mir22 (microRNA 22)
- Mirc13
- Mmp8 (matrix metallopeptidase 8)
- Mpzl3 (myelin protein zero-like 3)
- Ncald (neurocalcin delta)
- Ncoa3 (nuclear receptor coactivator 3)
- Nfkbid (nuclear factor of kappa light polypeptide gene enhancer in B cells inhibitor, delta)
- Nr1h4 (nuclear receptor subfamily 1, group H, member 4)
- Nsun2 (NOL1/NOP2/Sun domain family member 2)
- Nuak2 (NUAK family, SNF1-like kinase, 2)
- Or4m1 (olfactory receptor family 4 subfamily M member 1)
- Osm (oncostatin M)
- Palb2 (partner and localizer of BRCA2)
- Phyh (phytanoyl-CoA hydroxylase)
- Pitx3 (paired-like homeodomain transcription factor 3)
- Pklr (pyruvate kinase liver and red blood cell)
- Pla2g2d (phospholipase A2, group IID)
- Plaat3 (phospholipase A and acyltransferase 3)
- Plin2 (perilipin 2)
- Pnpla2 (patatin-like phospholipase domain containing 2)
- Pon3 (paraoxonase 3)
- Pparg (peroxisome proliferator activated receptor gamma)
- Ppargc1b (peroxisome proliferative activated receptor, gamma, coactivator 1 beta)
- Ppm1l (protein phosphatase 1 (formerly 2C)-like)
- Prep (prolyl endopeptidase)
- Pycr1 (pyrroline-5-carboxylate reductase 1)
- Rarres2 (retinoic acid receptor responder (tazarotene induced) 2)
- Resp18 (regulated endocrine-specific protein 18)
- Rfc1 (replication factor C (activator 1) 1)
- Rint1 (RAD50 interactor 1)
- Rnf169 (ring finger protein 169)
- Rock2 (Rho-associated coiled-coil containing protein kinase 2)
- Rpa1 (replication protein A1)
- Sar1b (secretion associated Ras related GTPase 1B)
- Scd1 (stearoyl-Coenzyme A desaturase 1)
- Scp2 (sterol carrier protein 2, liver)
- Scube3 (signal peptide, CUB domain, EGF-like 3)
- Sec24a (SEC24 homolog A, COPII coat complex component)
- Sgms1 (sphingomyelin synthase 1)
- Ska2 (spindle and kinetochore associated complex subunit 2)
- Slc2a4 (solute carrier family 2 (facilitated glucose transporter), member 4)
- Slc6a3 (solute carrier family 6 (neurotransmitter transporter, dopamine), member 3)
- Snf8 (SNF8, ESCRT-II complex subunit, homolog (S. cerevisiae))
- Snrk (SNF related kinase)
- Sorbs2 (sorbin and SH3 domain containing 2)
- Sra1 (steroid receptor RNA activator 1)
- Stard10 (StAR related lipid transfer domain containing 10)
- Tnf (tumor necrosis factor)
- Tpgs2 (tubulin polyglutamylase complex subunit 2)
- Ucp1 (uncoupling protein 1 (mitochondrial, proton carrier))
- Ucp3 (uncoupling protein 3 (mitochondrial, proton carrier))
- Zbtb32 (zinc finger and BTB domain containing 32)

Phenotype: decreased fatty acids level
reduction in the concentration of aliphatic monocarboxylic acids derived from or contained in esterified form in an animal or vegetable fat, oil or wax; natural fatty acids commonly have a chain of 4 to 28 carbons (usually unbranched and even-numbered), which may be saturated or unsaturated
Identifier: MP:0005282
Synonyms: decreased fatty acid level; lowered fatty acid level; reduced fatty acid level
Parent terms: is a abnormal fatty acids level; is a decreased lipid level
Child terms with annotated genes: decreased circulating free fatty acids level (114); decreased unsaturated fatty acids level (9); decreased saturated fatty acids level (5); decreased liver free fatty acids level (8)
